Organism: Candida albicans SC5314
Source: Gene Ontology annotations
Aspect: cellular component
Evidence codes: IBA biological aspect of ancestor; IDA direct assay; IEA electronic annotation; IGI genetic interaction; ISS sequence or structural similarity

Genes annotated directly (9):
- YST1 (40S ribosomal protein uS2): located in, IDA PMID:9579059; IGI with SGD:S000004038, SGD:S000003446 PMID:9579059; IEA
- RPP1A (ribosomal protein P1): located in, IDA PMID:15182941
- EFT2 (elongation factor 2): located in, ISS PMID:10095118
- RPP2A (ribosomal protein P2 alpha): located in, IDA PMID:15182941; IEA
- EFB1 (translation elongation factor 1 subunit beta): located in, IGI with SGD:S000000003 PMID:11130864; ISS PMID:8961551
- RPP2B (ribosomal protein P2): located in, IDA PMID:15182941; IEA
- RPP1B (ribosomal protein P1 beta): located in, IDA PMID:15182941
- RPS5 (40S ribosomal protein uS7): is active in, IBA
- CAALFM_C505250CA (mitochondrial 37S ribosomal protein uS7m): is active in, IBA

Genes annotated directly: located in, IEA (94):
CAALFM_C100980WA, CAALFM_C102330CA, CAALFM_C104370CA, CAALFM_C104820CA, CAALFM_C106470WA, CAALFM_C106890CA, CAALFM_C110470WA, CAALFM_C201030WA, CAALFM_C202270CA, CAALFM_C205410WA, CAALFM_C205710CA, CAALFM_C207030CA, CAALFM_C207190CA, CAALFM_C207680WA, CAALFM_C300450CA, CAALFM_C307390CA, CAALFM_C400660WA, CAALFM_C403410WA, CAALFM_C404390WA, CAALFM_C500130CA, CAALFM_C500320WA, CAALFM_C501050CA, CAALFM_C501540WA, CAALFM_C601980CA, CAALFM_C603730CA,
CAALFM_C701020CA, CAALFM_C703000CA, CAALFM_CR00490WA, CAALFM_CR01370CA, CAALFM_CR07760WA, CAALFM_CR08400CA, CAALFM_CR08480CA, IMG2, MRP17, MRP2, MRP20, MRP21, MRP7, MRPL19, MRPL40, MRPL6, MRPL8, RPL10, RPL11, RPL12, RPL13, RPL14, RPL15A, RPL17B, RPL18,
RPL19A, RPL2, RPL20B, RPL21A, RPL23A, RPL25, RPL27A, RPL28, RPL3, RPL35, RPL37B, RPL38, RPL40B, RPL42, RPL43A, RPL4B, RPL5, RPL6, RPL9B, RPS12, RPS13, RPS14B, RPS15, RPS16A, RPS17B,
RPS18, RPS19A, RPS20, RPS21, RPS21B, RPS22A, RPS22B, RPS24, RPS26A, RPS27, RPS27A, RPS28B, RPS30, RPS42, RPS4A, RPS6A, RPS7A, RPS8A, UBI3

Genes annotated directly: located in, IEA | is active in, IBA (5):
CAALFM_C101580WA, CAALFM_C106070WA, RPL16A, RPS23A, YML6

Further genes annotated to more specific terms (52):
MRPL27, CAALFM_CR04580WA, RPL32, RPS25B, CAALFM_C503290CA, RPL29, SUP35, RPL7, CAALFM_C112610WA, CAALFM_CR00460CA, RPS9B, CAALFM_C500820WA, MRPL10, CAALFM_C103280WA, RRNS, CAALFM_C105720WA, CAALFM_C503410CA, RPL39, CAALFM_CR05150WA, RDN58, RDN18, RPS10, MRPL37, CAALFM_C103620CA, MRPL36,
CAALFM_CR07320CA, RSM22, RPL24A, RPL10A, RPP0, CAALFM_C404820CA, RDN5, CAALFM_C201740CA, CAALFM_CR04140WA, RDN25, RPL30, CAALFM_C602370CA, CAALFM_C205300CA, MRPL33, RPL82, RPL8B, DOM34, CAALFM_CR10830CA, UBI4, CAALFM_C500030WA, CAALFM_C203950WA, RPS3, CAALFM_C111880WA, MRPS9, RRNL,
CAALFM_C204790CA, RPS1

GO term: ribosome
An intracellular organelle, about 200 A in diameter, consisting of RNA and protein. It is the site of protein biosynthesis resulting from translation of messenger RNA (mRNA). It consists of two subunits, one large and one small, each containing only protein and RNA. Both the ribosome and its subunits are characterized by their sedimentation coefficients, expressed in Svedberg units (symbol: S). Hence, the prokaryotic ribosome (70S) comprises a large (50S) subunit and a small (30S) subunit, while the eukaryotic ribosome (80S) comprises a large (60S) subunit and a small (40S) subunit. Two sites on the ribosomal large subunit are involved in translation, namely the aminoacyl site (A site) and peptidyl site (P site). Ribosomes from prokaryotes, eukaryotes, mitochondria, and chloroplasts have characteristically distinct ribosomal proteins.
Identifier: GO:0005840
Parent terms: is a intracellular membraneless organelle
Child terms with annotated genes: organellar ribosome (55); cytosolic ribosome (85); ribosomal subunit (142)
